Organism: Mus musculus
Source: Alliance of Genome Resources curated wild-type expression
Aspect: anatomical structure

Genes expressed here (10):
- Itgav (integrin alpha V): (TS23, immunohistochemistry) PMID:21855915
- Ptger2 (prostaglandin E receptor 2 (subtype EP2)): (TS28, RNA in situ) PMID:35037469
- Acta2 (actin alpha 2, smooth muscle, aorta): (TS23, immunohistochemistry) PMID:21855915
- Fn1 (fibronectin 1): (TS28, immunohistochemistry) PMID:7526952
- Gja1 (gap junction protein, alpha 1): (TS22, RNA in situ) PMID:7771689
- Itga4 (integrin alpha 4): (TS28, immunohistochemistry) PMID:7526952
- Ptger4 (prostaglandin E receptor 4 (subtype EP4)): (TS28, RNA in situ) PMID:35037469
- Ccn5 (cellular communication network factor 5): (TS24, immunohistochemistry) PMID:18481203
- Agtr1a (angiotensin II receptor, type 1a): (TS22, RNA in situ) PMID:7731139
- Pdgfrb (platelet derived growth factor receptor, beta polypeptide): (TS28, RNA in situ) PMID:35037469

Further genes annotated to more specific terms (33):
- Actc1 (actin, alpha, cardiac muscle 1)
- Akr1b7 (aldo-keto reductase family 1, member B7)
- Ano1 (anoctamin 1, calcium activated chloride channel)
- Baz2a (bromodomain adjacent to zinc finger domain, 2A)
- Col5a2 (collagen, type V, alpha 2)
- Cspg4 (chondroitin sulfate proteoglycan 4)
- Csrp1 (cysteine and glycine-rich protein 1)
- Des (desmin)
- Dkk2 (dickkopf WNT signaling pathway inhibitor 2)
- Dusp6 (dual specificity phosphatase 6)
- Emilin1 (elastin microfibril interfacer 1)
- Fhl2 (four and a half LIM domains 2)
- Heyl (hairy/enhancer-of-split related with YRPW motif-like)
- Hopx (HOP homeobox)
- Id3 (inhibitor of DNA binding 3)
- Igfbp5 (insulin-like growth factor binding protein 5)
- Lamc3 (laminin gamma 3)
- Lgals1 (lectin, galactose binding, soluble 1)
- Lix1l (Lix1-like)
- Lmo7 (LIM domain only 7)
- Myct1 (myc target 1)
- Myl9 (myosin, light polypeptide 9, regulatory)
- Ptn (pleiotrophin)
- Ren1 (renin 1 structural)
- Rgs5 (regulator of G-protein signaling 5)
- Sdk1 (sidekick cell adhesion molecule 1)
- Sdk2 (sidekick cell adhesion molecule 2)
- Sema5a (sema domain, seven thrombospondin repeats (type 1 and type 1-like), transmembrane domain (TM) and short cytoplasmic domain, (semaphorin) 5A)
- Sfrp2 (secreted frizzled-related protein 2)
- Slc12a2 (solute carrier family 12, member 2)
- Slco2a1 (solute carrier organic anion transporter family, member 2a1)
- Tgfb1i1 (transforming growth factor beta 1 induced transcript 1)
- Tpm2 (tropomyosin 2, beta)

Structure: glomerular mesangium
Identifier: EMAPA:36562
Parent terms: is a mesangium
Child terms with annotated genes: glomerular mesangium of maturing glomerular tuft (27); glomerular mesangium of glomerular tuft (14)
